Organism: Homo sapiens
Source: Harmonizome dataset CCLE Cell Line Gene CNV Profiles
Set type: cell line
Association: gene-cell line associations by copy number variation of gene across cell lines
Measurement: copy number variation by microarray

High copy number (12):
ADD2 BCYRN1 SMCHD1 BCKDHB HEATR4 GUCY1A1 FUT9 LUZP2 SFTPA2 LINC01098 LINC01012 EIF5AL1

Low copy number (106):
NMUR1, PMS2P9, ITPKB, QSOX1, LOC643201, KRT85, DTX2P1-UPK3BP1-PMS2P11, SPSB1, TMEM44, ZNF552, GALNT16, LINC00298, FAM86B3P, RAB19, TEKT3, NPHP4, MIR4420, ESPNP, APOL3, VDR, EIF2D, FAM131C, ADGRD1, IP6K3, CMIP,
RHCE, ABCB11, CLCNKB, TUBBP5, TP73, CKMT1A, PRIM2, NCALD, LDC1P, DTHD1, PLCE1, TRAPPC9, PRKCZ, SLC35F3, PRKCH, LAPTM5, TRPM1, ATP1A4, BIN3, PSMG4, IGFBP7-AS1, SDC1, REEP1, FBLN2, GARIN1B,
FAT1, SNORD96A, HAR1A, HAR1B, HSPB7, CLCNKA, LHX3, LRRTM3, GSTM4, LOC283335, QSOX2, THSD7A, SNORD95, MIR5692A1, TRAK1, TXLNB, RACK1, EIF4B, TYW1, PREP, ZNF385D, DUBR, ERCC2, SV2C, STARD13,
KCNAB1, LPP, ATG7, ZNF385B, IQGAP2, MGST2, HDAC4, SPATA45, TNS2, GTF2H2, GPR39, CALHM2, TBC1D3H, MYH9, CARMIL1, LOC647859, L3MBTL4, IQSEC1, COL4A2, EIPR1, PDCD11, PIGZ, NOTCH1, NCBP2AS2, ALK,
ZMIZ1-AS1, NCBP2, PCDH9, AXDND1, PBK, LINC01300

Gene list: HS706T
disease: giant cell sarcoma (Cell Line Ontology, CLO_0004066)
